# Rest (RE1-silencing transcription factor)

Organism: Mus musculus
Source: TransmiR v3, literature

Repressed microRNAs (9):
- mmu-mir-124: PMID 23145961
- mmu-mir-132: PMID 16461918, 23145961
- mmu-mir-135b: PMID 23145961
- mmu-mir-137: PMID 23145961
- mmu-mir-153: PMID 23145961
- mmu-mir-21: PMID 26209818
- mmu-mir-212: PMID 16461918, 23145961
- mmu-mir-29b: PMID 23145961
- mmu-mir-9: PMID 23145961

Regulated microRNAs, direction not stated (6):
- mmu-mir-9-1: feedback loop; PMID 16461918
- mmu-mir-9-2: feedback loop; PMID 16461918
- mmu-mir-124-1: PMID 16461918
- mmu-mir-124-2: PMID 16461918
- mmu-mir-9-3: feedback loop; PMID 16461918
- mmu-mir-124-3: PMID 16461918
